Organism: Sus scrofa
Source: Gene Ontology annotations
Aspect: molecular function
Evidence codes: IEA electronic annotation

Genes annotated directly (1):
- GRID1: enables, IEA

Further genes annotated to more specific terms (22):
GABBR1, GABBR2, GABRA1, GABRA2, GABRA3, GABRA4, GABRA5, GABRA6, GABRB1, GABRB2, GABRB3, GABRD, GABRE, GABRG1, GABRG2, GABRG3, GABRP, GABRQ, GABRR1, GABRR2, GABRR3, GPR156

GO term: GABA receptor activity
Combining with gamma-aminobutyric acid (GABA), and transmitting the signal from one side of the membrane to the other to initiate a change in cell activity. (GABA, 4-aminobutyrate) is an amino acid which acts as a neurotransmitter in some organisms.
Identifier: GO:0016917
Synonyms: 4-aminobutanoate receptor activity; 4-aminobutyrate receptor activity; GABA binding; gamma-aminobutyrate binding; gamma-aminobutyric acid binding; gamma-aminobutyric acid receptor activity
Parent terms: is a transmembrane signaling receptor activity
Child terms with annotated genes: GABA-A receptor activity (19); G protein-coupled GABA receptor activity (3)
